microRNA set: FDFT1
Species: Homo sapiens
Database: miEAA, miRTarBase mature

microRNAs (28):
hsa-miR-140-3p hsa-miR-149-5p hsa-miR-155-5p hsa-miR-1976 hsa-miR-2681-5p hsa-miR-26b-5p hsa-miR-335-5p hsa-miR-3692-3p hsa-miR-4258 hsa-miR-4269 hsa-miR-4279 hsa-miR-4438 hsa-miR-4514 hsa-miR-4692 hsa-miR-4722-3p hsa-miR-4740-3p hsa-miR-4742-5p hsa-miR-498-5p hsa-miR-6715b-5p hsa-miR-6727-3p hsa-miR-6747-3p hsa-miR-6778-3p hsa-miR-6808-5p hsa-miR-6893-5p hsa-miR-7151-3p
hsa-miR-760 hsa-miR-7849-3p hsa-miR-940
